Organism: Caenorhabditis elegans
Source: WormEnrichr library GO Biological Process AutoRIF Predicted zscore
Set type: genes predicted for the term from their co-expression with genes already linked to it

Genes (200):
aat-3, afd-1, agr-1, arrd-4, ast-1, atf-6, B0228.6, B0250.12, baz-2, bbs-9, bed-2, C05E11.3, C06B8.7, C08F1.11, C11H1.7, C14A11.2, C16H3.3, C17G1.5, C17H11.6, C33D9.5, C35E7.4, C40A11.6, C44H9.7, cam-1, cank-26,
cbp-1, cdh-3, cdh-4, ced-11, ceh-20, ceh-22, ceh-27, ceh-34, ceh-45, ceh-58, ceh-6, cest-17, cfz-2, chd-3, chd-7, che-2, chts-1, cnt-2, coh-1, cpg-24, crb-1, cst-1, cwn-2, daf-1, daf-19,
ddr-2, dep-1, dgn-1, din-1, dip-2, dlg-1, dma-1, dmd-4, dpy-21, dpy-22, dpy-27, dsh-1, dyf-1, dyf-7, ebax-1, efn-4, egl-27, egl-30, egl-46, epc-1, eri-12, F07A5.4, F13E9.11, F14B4.1, F20C5.6,
F26E4.7, F26F12.3, F32D1.3, F33G12.6, F38B6.6, F46H5.4, F47G4.4, F52G3.1, F53B3.5, F57A8.1, F57G12.1, F59B2.8, faxc-1, fbxc-40, fkb-7, flcn-1, fmi-1, gldi-4, gogo-1, grdn-1, grk-1, ham-2, hbl-1, hmg-1.2, hmp-1,
hmr-1, hpk-1, hst-3.2, ifa-3, igcm-3, igcm-4, jac-1, jmjd-3.1, K01A2.3, K09F5.6, K10C3.4, kal-1, ldb-1, let-526, lgl-1, lim-7, lin-11, lin-17, lin-59, lrch-1, lron-11, M03D4.4, mab-20, madd-2, magi-1,
mbk-2, mel-11, mig-10, mig-13, mig-38, miz-1, mks-3, mps-2, ncam-1, ncx-3, nhr-44, nlr-1, nsy-1, nsy-4, osg-1, pha-4, pkn-1, plx-2, pmk-3, prkl-1, pros-1, ptp-3, pxd-1, rabr-1, rgs-1,
rig-1, rig-5, rsf-1, sax-3, scpl-3, sdn-1, set-16, set-19, set-20, sfrp-1, skr-21, smp-1, snx-27, somi-1, sor-1, spc-1, sto-1, sup-37, syd-2, syd-9, syg-2, T09B4.5, T12G3.4, T26C12.3, tbx-2,
ten-1, toca-1, tol-1, tsp-17, ttx-1, ttyh-1, twf-2, unc-115, unc-3, unc-30, unc-5, unc-6, unc-70, unc-73, unc-84, vab-1, vab-3, W03G11.4, W04A8.4, Y43F8C.3, zag-1, zfp-1, zig-10, ZK287.1, ZK512.1

Set: regulation of neuron apoptotic process (GO:0043523)
